Pathway: BIOCARTA_PYK2_PATHWAY
Species: Rattus norvegicus
Database: MSigDB C2, Enrichment Map gene sets
Note: members projected from human orthologs

Genes (24):
- Map2k3 (mitogen activated protein kinase kinase 3)
- Crkl (CRK like proto-oncogene, adaptor protein)
- Shc1 (SHC adaptor protein 1)
- Mapk1 (mitogen activated protein kinase 1)
- Plcg1 (phospholipase C, gamma 1)
- Pak1 (p21 (RAC1) activated kinase 1)
- Gnaq (G protein subunit alpha q)
- Prkca (protein kinase C, alpha)
- Mapk3 (mitogen activated protein kinase 3)
- Mapk14 (mitogen activated protein kinase 14)
- Grb2 (growth factor receptor bound protein 2)
- Sos1 (SOS Ras/Rac guanine nucleotide exchange factor 1)
- Ptk2b (protein tyrosine kinase 2 beta)
- Rac1 (Rac family small GTPase 1)
- Jun (Jun proto-oncogene, AP-1 transcription factor subunit)
- Mapk8 (mitogen-activated protein kinase 8)
- Map2k2 (mitogen activated protein kinase kinase 2)
- Map2k4 (mitogen activated protein kinase kinase 4)
- Map2k1 (mitogen activated protein kinase kinase 1)
- Map3k1 (mitogen-activated protein kinase kinase kinase 1)
- Prkcb (protein kinase C, beta)
- Hras (HRas proto-oncogene, GTPase)
- Bcar1 (BCAR1 scaffold protein, Cas family member)
- Raf1 (Raf-1 proto-oncogene, serine/threonine kinase)
